Organism: Homo sapiens
Source: Enrichr library Rummagene transcription factors
Set type: gene sets mined from supplementary tables of open-access papers
Resource: https://rummagene.com/

Genes (38):
AADAT, ACTL7B, ADGRL2, AGA, AHCTF1, AIMP2, ASTN2, ATP2B2, CACNA2D3, CACNB2, CETN3, CHCHD3, CREG1, DNAH11, DOK5, DSCAM, GABRB3, GHR, GUCY1A2, LRBA, LRP1B, MDGA2, MEIS2, MYO16, PACRG,
PLB1, PLCL2, PLPP3, RAB22A, RBPMS2, RGR, RNF43, SERINC5, SETBP1, SLC13A1, SLC38A4, SLC9A9, TSHZ2

Set: PMC3573965-1471-2407-12-422-S1.pdf-32-AHCTF1 AHCTF1
Study: PMC3573965
